# regulation of antigen processing and presentation

Organism: Mus musculus
Source: Gene Ontology annotations
Aspect: biological process
Evidence codes: IEA electronic annotation; IMP mutant phenotype; ISO sequence orthology

Any process that modulates the frequency, rate, or extent of antigen processing and presentation.

Genes annotated directly (3):
- Cst7 (cystatin F (leukocystatin)): acts upstream of, ISO
- Ctss (cathepsin S): involved in, IEA; ISO
- Ythdf1 (YTH N6-methyladenosine RNA binding protein 1): involved in, IMP PMID:30728504

Shown not to apply (1):
- Ptpn22 (protein tyrosine phosphatase, non-receptor type 22 (lymphoid)): involved in, IMP PMID:23871208

Further genes annotated to more specific terms (20):
Tap2, Thbs1, Nod1, H2-Ob, Nod2, Slc11a1, Cd74, Was, Ccr7, Clec4b2, Trem2, Hfe, Ccl21a, Pycard, Tapbpl, Fgl2, Cd68, Ccl19, H2-Oa, Fam3d

Identifier: GO:0002577
Parent terms: is a regulation of immune system process
Regulates: regulates antigen processing and presentation
Child terms with annotated genes: negative regulation of antigen processing and presentation (7); positive regulation of antigen processing and presentation (12); regulation of antigen processing and presentation of peptide or polysaccharide antigen via MHC class II (5); regulation of antigen processing and presentation of peptide antigen (7); regulation of dendritic cell antigen processing and presentation (10); regulation of macrophage antigen processing and presentation (2); regulation of T cell antigen processing and presentation (1)
